Organism: Homo sapiens
Source: Gene Ontology annotations
Aspect: cellular component
Evidence codes: IBA biological aspect of ancestor; IEA electronic annotation; IPI physical interaction

Genes annotated directly (2):
- CCNE2: part of, IPI PMID:15232106; IBA
- CDK2: part of, IPI PMID:15232106; IEA

GO term: cyclin E2-CDK2 complex
A protein complex consisting of cyclin E2 and cyclin-dependent kinase 2 (CDK2). Cyclins are characterized by periodicity in protein abundance throughout the cell cycle. Cyclin-dependent kinases represent a family of serine/threonine protein kinases that become active upon binding to a cyclin regulatory partner.
Identifier: GO:0097135
Parent terms: is a cyclin-dependent protein kinase holoenzyme complex
